# PMC5709375-41598 2017 16687 MOESM2 ESM.xlsx-468 atRA down-Gene

Organism: Homo sapiens
Source: Enrichr library Rummagene signatures
Set type: gene sets mined from supplementary tables of open-access papers
Resource: https://rummagene.com/

Labelled down (34):
SAMD4A, TNC, KRT5, SEMA3A, KRT10, IL22RA2, KCTD12, FGF2, PPP1R3C, MAPRE2, SLC2A3, AARD, CCR3, ENC1, NECAB1, ANXA8, SLITRK6, SCGB2A1, SLC2A14, ADAMTS4, PDGFA, INHBB, L1CAM, SCGB2A2, THBS1,
KLF12, PLXNA2, CCR2, EXO1, SMAD6, ANXA8L1, VIM, SLC12A3, TFCP2L1

Study: PMC5709375
